# endocytosis

Organism: Candida parapsilosis CDC317
Source: Gene Ontology annotations
Aspect: biological process
Evidence codes: IEA electronic annotation

A cellular process in which cells take up external materials or membrane constituents by the invagination of a part of the plasma membrane to form a new membrane-bounded vesicle.

Genes annotated directly: acts upstream of or within, IEA (12):
ACF2, ARC18, ARP2, CPAR2_207450, CPAR2_406220, CPAR2_803210, RVS162, SAC6, SEC8, UBP13, VPS27, WAL1

Further genes annotated to more specific terms (7):
- BZZ1 (Bzz1p)
- CPAR2_110020 (uncharacterized protein)
- CPAR2_208730 (uncharacterized protein)
- CPAR2_400430 (clathrin light chain)
- CPAR2_400550 (clathrin light chain)
- CPAR2_402530 (uncharacterized protein)
- HOF1 (formin-binding protein)

Identifier: GO:0006897
Synonyms: endocytic import into cell; vesicle endocytosis
Parent terms: is a import into cell
Child terms with annotated genes: receptor-mediated endocytosis (6); endocytosis, site selection (1)
